cadherin mediated signaling pathway
Rattus norvegicus, Rat Genome Database Pathway Ontology annotations

Cadherins represent a large protein superfamily with many and important roles in cell adhesion and signaling. Cadherins are characterized by the presence of the extracellular cadherin, calcium-binding repeat. The number and structural similarities of repeats across families vary.

Identifier: PW:0000333
Parent terms: is a cell-cell signaling pathway
Child terms with annotated genes: classical cadherin signaling pathway (97)
Evidence codes: IMP mutant phenotype

Genes annotated directly (1):
- Cdh2 (cadherin 2): IMP PMID:16515795

Further genes annotated to more specific terms (96):
- Abi1 (abl-interactor 1)
- Actn1 (actinin, alpha 1)
- Ajuba (ajuba LIM protein)
- Akt1 (AKT serine/threonine kinase 1)
- Akt2 (AKT serine/threonine kinase 2)
- Ap1m1 (adaptor related protein complex 1 subunit mu 1)
- Aqp3 (aquaporin 3 (Gill blood group))
- Aqp5 (aquaporin 5)
- Arf6 (ARF GTPase 6)
- Axin1 (axin 1)
- Calm1 (calmodulin 1)
- Calm2 (calmodulin 2)
- Calm3 (calmodulin 3)
- Camk2g (calcium/calmodulin-dependent protein kinase II gamma)
- Camsap3 (calmodulin regulated spectrin-associated protein family, member 3)
- Casr (calcium-sensing receptor)
- Ccnd1 (cyclin D1)
- Cdc42 (cell division cycle 42)
- Cdh1 (cadherin 1)
- Cnr1 (cannabinoid receptor 1)
- Crk (CRK proto-oncogene, adaptor protein)
- Csnk2a1 (casein kinase 2 alpha 1)
- Csnk2a2 (casein kinase 2 alpha 2)
- Csnk2b (casein kinase 2 beta)
- Ctnna1 (catenin alpha 1)
- Ctnnb1 (catenin beta 1)
- Ctnnd1 (catenin delta 1)
- Cttn (cortactin)
- Cyfip2 (cytoplasmic FMR1 interacting protein 2)
- Dagla (diacylglycerol lipase, alpha)
- Daglb (diacylglycerol lipase, beta)
- Dctn1 (dynactin subunit 1)
- Diaph1 (diaphanous-related formin 1)
- Dlg1 (discs large MAGUK scaffold protein 1)
- Efna1 (ephrin A1)
- Egf (epidermal growth factor)
- Egfr (epidermal growth factor receptor)
- Enah (ENAH, actin regulator)
- Epha2 (Eph receptor A2)
- Exoc3 (exocyst complex component 3)
- Exoc4 (exocyst complex component 4)
- Fer (FER tyrosine kinase)
- Fgfr1 (Fibroblast growth factor receptor 1)
- Fmn1 (formin 1)
- Fyn (FYN proto-oncogene, Src family tyrosine kinase)
- Gap43 (growth associated protein 43)
- Git1 (GIT ArfGAP 1)
- Gja1 (gap junction protein, alpha 1)
- Gria2 (glutamate ionotropic receptor AMPA type subunit 2)
- Gsn (gelsolin)
- Hgf (hepatocyte growth factor)
- Igf1 (insulin-like growth factor 1)
- Igf1r (insulin-like growth factor 1 receptor)
- Iqgap1 (IQ motif containing GTPase activating protein 1)
- Itgae (integrin subunit alpha E)
- Itgb7 (integrin subunit beta 7)
- Jup (junction plakoglobin)
- Kif5b (kinesin family member 5B)
- Kifc3 (kinesin family member C3)
- Klhl20 (kelch-like family member 20)
- Lima1 (LIM domain and actin binding 1)
- Lpp (LIM domain containing preferred translocation partner in lipoma)
- Lrp5 (LDL receptor related protein 5)
- Mapk8 (mitogen-activated protein kinase 8)
- Mapre1 (microtubule-associated protein, RP/EB family, member 1)
- Met (MET proto-oncogene, receptor tyrosine kinase)
- Mgat3 (beta-1,4-mannosyl-glycoprotein 4-beta-N-acetylglucosaminyltransferase)
- Myl2 (myosin light chain 2)
- Myo6 (myosin VI)
- Nck1 (NCK adaptor protein 1)
- Nckap1 (NCK-associated protein 1)
- Nectin2 (nectin cell adhesion molecule 2)
- Nme1 (NME/NM23 nucleoside diphosphate kinase 1)
- Pik3ca (phosphatidylinositol-4,5-bisphosphate 3-kinase, catalytic subunit alpha)
- Pik3r1 (phosphoinositide-3-kinase regulatory subunit 1)
- Pip5k1a (phosphatidylinositol-4-phosphate 5-kinase, type 1, alpha)
- Pip5k1c (phosphatidylinositol-4-phosphate 5-kinase type 1 gamma)
- Plcg1 (phospholipase C, gamma 1)
- Plekha7 (pleckstrin homology domain containing A7)
- Ptpn1 (protein tyrosine phosphatase, non-receptor type 1)
- Ptpn11 (protein tyrosine phosphatase, non-receptor type 11)
- Rac1 (Rac family small GTPase 1)
- Rap1a (RAP1A, member of RAS oncogene family)
- Rap1b (RAP1B, member of RAS oncogene family)
- Rapgef1 (Rap guanine nucleotide exchange factor 1)
- Rhoa (ras homolog family member A)
- Rock1 (Rho-associated coiled-coil containing protein kinase 1)
- Src (SRC proto-oncogene, non-receptor tyrosine kinase)
- Stx4 (syntaxin 4)
- Tiam1 (TIAM Rac1 associated GEF 1)
- Tjp1 (tight junction protein 1)
- Vasp (vasodilator-stimulated phosphoprotein)
- Vav2 (vav guanine nucleotide exchange factor 2)
- Vcl (vinculin)
- Wasf2 (WASP family member 2)
- Zyx (zyxin)
